# UNC-8969

Organism: Homo sapiens
Source: Probes & Drugs

Targets (4):
- AXL (AXL receptor tyrosine kinase): inhibitor; biochemical pActivity 8.28; cellular pActivity 7.04
- FLT3 (fms related receptor tyrosine kinase 3): inhibitor; biochemical pActivity 7.15
- TYRO3 (TYRO3 protein tyrosine kinase): inhibitor; biochemical pActivity 7.18; cellular pActivity 5.36
- MERTK (MER proto-oncogene, tyrosine kinase): inhibitor; biochemical pActivity 8.96; cellular pActivity 7.68
